# FENOPROFEN

Organism: Homo sapiens
Source: Probes & Drugs

Targets (5):
- PPARA (peroxisome proliferator activated receptor alpha): activator
- PPARG (peroxisome proliferator activated receptor gamma): activator
- PTGS1 (prostaglandin-endoperoxide synthase 1): inhibitor; drug target
- PTGS2 (prostaglandin-endoperoxide synthase 2): inhibitor; biochemical pActivity 5.23
- SLC5A8 (solute carrier family 5 member 8): inhibitor; biochemical pActivity 4.57
